GO term: response to sorbitol
Species: Bos taurus
Database: Gene Ontology annotations
Description: Any process that results in a change in state or activity of a cell or an organism (in terms of movement, secretion, enzyme production, gene expression, etc.) as a result of a sorbitol stimulus.
Identifier: GO:0072708
Synonyms: response to glucitol
Parent terms: is a response to carbohydrate
Child terms with annotated genes: cellular response to sorbitol (1)
Aspect: biological process
Evidence codes: IEA electronic annotation

Genes annotated directly (1):
- CDT1 (chromatin licensing and DNA replication factor 1): involved in, IEA

Further genes annotated to more specific terms (1):
MAPK13
